Gene-disease associations from all sources, text mining included, DisGeNET
Organism: Homo sapiens

Vascular disorder of liver: KLF2
Vascular graft infection: SMUG1, FIM1, PCYT1A, CMS1A1, CERNA3
Vascular parkinsonism: SLC6A3
Vascular rupture: APOE, CHD4, COL3A1, RIPK3
Vascular tortuosity: GNAQ, FBLN5
Vasculitic rash: ADA2
Vasculitis of medium sized vessel: LAMP2, MBL2, TNF
Vasculitis, Central Nervous System: CSF1R
Vasculitis, Hemorrhagic: C3, PLAU
Vasculopathy, Retinal, With Cerebral Leukodystrophy: TREX1, ATRIP
Vasitis: PAX8
Vasopressin low: AVP
Vater Association With Hydrocephalus: FANCB
Vater Association With Macrocephaly And Ventriculomegaly: FANCB, PTEN
Vegetative State: ARSA, PSAP, EPM2A, ISCA2, NHLRC1
Vein of Galen Malformations: ACVRL1, ENG, RASA1
Velamentous insertion of umbilical cord (disorder): BCL2, EGFR
Venous Infarction, Brain: CYBB, FGF2, GPR17, PLAT, SIRT1
Venous aneurysm: PUJO
Venous embolism: LYPD4
Venous varicosities of celiac and mesenteric vessels: ENG
Ventilation perfusion mismatch: SMPD1
Ventilator dependence with inability to wean: IGHMBP2, TRNE, TK2, TRMU
Ventilatory defect: ALOX5AP, FCGR3A, FCGR3B, LCN1
Ventouse delivery (finding): IRF2BPL, UBA5, NPHP3-ACAD11
Ventral incisional hernia: COPD
Ventral septal defect (VSD): TBCK
Ventricular Fibrillation, Paroxysmal Familial, 2: DPP6
Ventricular Free Wall Rupture: MMP9
Ventricular Outflow Obstruction: INS
Ventricular Outflow Obstruction, Left: INS
Ventricular Outflow Obstruction, Right: INS
Ventricular Septal Rupture: SERPINA5
Ventricular aneurysm: SMUG1
Ventricular dyssynchrony: ANXA5
Ventricular failure: ADRB1, ADRB2, NOS3
Ventricular hemorrhage: BACE1, RNF168
Ventricular hypoplasia: PROX1
Ventricular preexcitation with multiple accessory pathways: PRKAG2
Verbal Fluency Disorders: GRIN2A, TTPA, MFSD2A
